# Male Urogenital Diseases

Organism: Homo sapiens
Source: Harmonizome dataset CTD Gene-Disease Associations
Set type: disease
Association: gene-disease associations by manual literature curation
Measurement: association by literature curation

Genes (71):
- KISS1 (KiSS-1 metastasis suppressor)
- AR (androgen receptor)
- WNT2B (Wnt family member 2B)
- IGF1 (insulin like growth factor 1)
- MEOX2 (mesenchyme homeobox 2)
- GRIN2C (glutamate ionotropic receptor NMDA type subunit 2C)
- KRT85 (keratin 85)
- CHRNA3 (cholinergic receptor nicotinic alpha 3 subunit)
- MGST3 (microsomal glutathione S-transferase 3)
- SPRR2F (small proline rich protein 2F)
- FGF7 (fibroblast growth factor 7)
- CYP17A1 (cytochrome P450 family 17 subfamily A member 1)
- EBF3 (EBF transcription factor 3)
- COG7 (component of oligomeric golgi complex 7)
- ATP6AP1L (ATPase H+ transporting accessory protein 1 like (pseudogene))
- CKS2 (CDC28 protein kinase regulatory subunit 2)
- GNRH1 (gonadotropin releasing hormone 1)
- RETNLB (resistin like beta)
- PGR (progesterone receptor)
- SCGB3A2 (secretoglobin family 3A member 2)
- NALCN (sodium leak channel, non-selective)
- BUB1B (BUB1 mitotic checkpoint serine/threonine kinase B)
- CHRNA10 (cholinergic receptor nicotinic alpha 10 subunit)
- ARVCF (ARVCF delta catenin family member)
- DNAH8 (dynein axonemal heavy chain 8)
- CD6 (CD6 molecule)
- ADM2 (adrenomedullin 2)
- ESRRB (estrogen related receptor beta)
- CILP (cartilage intermediate layer protein)
- PRPF31 (pre-mRNA processing factor 31)
- AURKA (aurora kinase A)
- FOS (Fos proto-oncogene, AP-1 transcription factor subunit)
- GRIN2B (glutamate ionotropic receptor NMDA type subunit 2B)
- PTTG1 (PTTG1 regulator of sister chromatid separation, securin)
- OPCML (opioid binding protein/cell adhesion molecule like)
- CDH23 (cadherin related 23)
- CD1D (CD1d molecule)
- HOXD1 (homeobox D1)
- FCGR1A (Fc gamma receptor Ia)
- DVL3 (dishevelled segment polarity protein 3)
- CDON (cell adhesion associated, oncogene regulated)
- GPX6 (glutathione peroxidase 6)
- SCX (scleraxis bHLH transcription factor)
- RAG1 (recombination activating 1)
- KISS1R (KISS1 receptor)
- CDC20 (cell division cycle 20)
- GDPD5 (glycerophosphodiester phosphodiesterase domain containing 5)
- GABRP (gamma-aminobutyric acid type A receptor subunit pi)
- PITPNM1 (phosphatidylinositol transfer protein membrane associated 1)
- PCDH9 (protocadherin 9)
- GH1 (growth hormone 1)
- SOSTDC1 (sclerostin domain containing 1)
- HLA-DQA1 (major histocompatibility complex, class II, DQ alpha 1)
- CA8 (carbonic anhydrase 8 (inactive))
- NELL2 (neural EGFL like 2)
- RPLP1 (ribosomal protein lateral stalk subunit P1)
- ZFHX4 (zinc finger homeobox 4)
- TTR (transthyretin)
- ATP5MF (ATP synthase membrane subunit f)
- CD70 (CD70 molecule)
- CYP1B1 (cytochrome P450 family 1 subfamily B member 1)
- CAP2 (cyclase associated actin cytoskeleton regulatory protein 2)
- SCN1A (sodium voltage-gated channel alpha subunit 1)
- RASSF4 (Ras association domain family member 4)
- ACVR2B (activin A receptor type 2B)
- CTNND1 (catenin delta 1)
- RAB4A (RAB4A, member RAS oncogene family)
- COCH (cochlin)
- FOXP2 (forkhead box P2)
- MEX3B (mex-3 RNA binding family member B)
- ITSN1 (intersectin 1)

Link: http://ctdbase.org/detail.go?type=disease&acc=MESH:D052801
